Organism: Arabidopsis thaliana
Source: Gene Ontology annotations
Aspect: biological process
Evidence codes: IEA electronic annotation; IMP mutant phenotype

Genes annotated directly (2):
- MYB10 (myb domain protein 10): involved in, IMP PMID:24278034; IEA
- MYB72 (myb domain protein 72): involved in, IMP PMID:24278034; IEA

GO term: stress response to nickel ion
Any process that results in a change in state or activity of a cell or an organism (in terms of movement, secretion, enzyme production, gene expression, etc.) as a result of a disturbance in organismal or cellular homeostasis caused by a nickel ion stimulus.
Identifier: GO:1990532
Synonyms: response to nickel ion stress; response to nickel toxicity; stress response to nickel
Parent terms: is a stress response to metal ion
